# signaling receptor complex

Organism: Rattus norvegicus
Source: Gene Ontology annotations
Aspect: cellular component
Evidence codes: IBA biological aspect of ancestor; IDA direct assay; IEA electronic annotation; ISO sequence orthology; ISS sequence or structural similarity

Any protein complex that binds a signaling molecule such as a hormone, neurotransmitter, molecular pattern recognition receptor (PAMPs and DAMPS), or an intracellular messenger to initiate a change in cell function.

Genes annotated directly (22):
- Adrb2 (adrenoceptor beta 2): part of, ISS; ISO
- Adrb3 (adrenoceptor beta 3): part of, ISS; IEA; ISO
- Cubn (cubilin): part of, IDA PMID:19202329; ISO
- Fshr (follicle stimulating hormone receptor): part of, ISS; IEA; ISO
- Gabra5 (gamma-aminobutyric acid type A receptor subunit alpha 5): part of, IDA PMID:17959749
- Gabra6 (gamma-aminobutyric acid type A receptor subunit alpha6): part of, IDA PMID:14713300
- Gabrb1 (gamma-aminobutyric acid type A receptor subunit beta1): part of, IDA PMID:17959749
- Gabrg1 (gamma-aminobutyric acid type A receptor subunit gamma 1): part of, IDA PMID:17959749
- Gdnf (glial cell derived neurotrophic factor): part of, IDA PMID:15709767
- Gfra1 (GDNF family receptor alpha 1): part of, IDA PMID:15709767; IBA
- Grik1 (glutamate ionotropic receptor kainate type subunit 1): part of, IDA PMID:10627597
- Kctd12b (potassium channel tetramerization domain containing 12b): part of, IBA; IEA
- Kit (KIT proto-oncogene receptor tyrosine kinase): part of, IEA
- Lhcgr (luteinizing hormone/choriogonadotropin receptor): part of, IDA PMID:11266505
- Lrp2 (LDL receptor related protein 2): part of, IDA PMID:19202329; IBA; IEA; ISO
- Nbr1 (NBR1, autophagy cargo receptor): part of, ISS; ISO
- Nlgn1 (neuroligin 1): part of, ISS; ISO
- Nr1h4 (nuclear receptor subfamily 1, group H, member 4): part of, IDA PMID:10334992; ISO
- P2rx2 (purinergic receptor P2X 2): part of, IDA PMID:15313628; IBA; ISO
- Pth1r (parathyroid hormone 1 receptor): part of, IDA PMID:19608645
- Ramp2 (receptor activity modifying protein 2): part of, ISS; IBA; ISO
- Tgfbr3 (transforming growth factor beta receptor 3): part of, IDA PMID:7852346; IEA; ISO

Genes annotated directly: part of, IEA; ISO (52):
App, Itgb2, Il27, Notch2, Insrr, Vipr1, Lep, Itln1, Adgrv1, Ptprb, Loxl4, Gpbar1, Tlr7, Il24, Tgfbr2, Itgb6, Adcyap1r1, Itgb3, Gpr119, Mttp, Epo, Abcg5, Mpl, Gpr84, Pkd2l1,
Smad3, Tmem219, Nt5dc3, Il22, Il10rb, Ghr, Plxdc1, Npr1, Itgb7, Il22ra1, Tlr6, Gpr101, Ripk1, Lrp5, Notch1, Lrp8, Tlr1, Il27ra, Itgb5, Fshb, Trpv3, Il13, P2rx6, Adra2a, Tas1r2,
Thpol1, Tlr10

Genes annotated directly: part of, IBA (34):
Crlf1, Alk, Epha8, Pdgfra, Fgfr4, Gprc5d, Bmpr1a, Fgfr2, Cd200r1l, Ltk, Il6r, Flt3, Mertk, Il12rb1, Gfra2, Epha2, Tyro3, Epha1, Ptprq, Osmr, Fgfr3, Ddr2, Il12rb2, Gfral, Pdgfrb,
Met, Gfra4, Il3ra, Ros1, Ephb4, Kdr, Prlr, Il31ra, Amhr2

Genes annotated directly: part of, ISO (77):
- Ly96 (lymphocyte antigen 96)
- Itpr3 (inositol 1,4,5-trisphosphate receptor, type 3)
- Ebi3 (Epstein-Barr virus induced 3)
- Il20ra (interleukin 20 receptor subunit alpha)
- Grm7 (glutamate metabotropic receptor 7)
- Tgfbr1 (transforming growth factor, beta receptor 1)
- Caprin2 (caprin family member 2)
- Cr1l (complement C3b/C4b receptor 1 like)
- Ptprn2 (protein tyrosine phosphatase, receptor type N2)
- Insr (insulin receptor)
- Mtnr1a (melatonin receptor 1A)
- Il36g (interleukin 36, gamma)
- Acvr2b (activin A receptor type 2B)
- Itga3 (integrin subunit alpha 3)
- Ifnar2 (interferon alpha and beta receptor subunit 2)
- Rxra (retinoid X receptor alpha)
- Trpc1 (transient receptor potential cation channel, subfamily C, member 1)
- Scimp (SLP adaptor and CSK interacting membrane protein)
- Fcrl5 (Fc receptor-like 5)
- Kctd16 (potassium channel tetramerization domain containing 16)
- Il11 (interleukin 11)
- Gabrq (gamma-aminobutyric acid type A receptor subunit theta)
- Eng (endoglin)
- Il4r (interleukin 4 receptor)
- Csf1 (colony stimulating factor 1)
- Pparg (peroxisome proliferator-activated receptor gamma)
- Ldlr (low density lipoprotein receptor)
- Epor (erythropoietin receptor)
- Vdr (vitamin D receptor)
- Cd36 (CD36 molecule)
- Gpr20 (G protein-coupled receptor 20)
- Pigr (polymeric immunoglobulin receptor)
- Cga (glycoprotein hormones, alpha polypeptide)
- Igf1r (insulin-like growth factor 1 receptor)
- Lrp1b (LDL receptor related protein 1B)
- Cr2 (complement C3d receptor 2)
- Vldlr (very low density lipoprotein receptor)
- Taok2 (TAO kinase 2)
- Il1rap (interleukin 1 receptor accessory protein)
- Il20rb (interleukin 20 receptor subunit beta)
- Egfr (epidermal growth factor receptor)
- Nr3c2 (nuclear receptor subfamily 3, group C, member 2)
- Tshr (thyroid stimulating hormone receptor)
- Ror1 (receptor tyrosine kinase-like orphan receptor 1)
- Nr1h3 (nuclear receptor subfamily 1, group H, member 3)
- Rnmt (RNA (guanine-7-) methyltransferase)
- Klrd1 (killer cell lectin like receptor D1)
- Tnfrsf11b (TNF receptor superfamily member 11B)
- Il34 (interleukin 34)
- Cd8a (CD8 subunit alpha)
- Gpr63 (G protein-coupled receptor 63)
- P2rx3 (purinergic receptor P2X 3)
- Pex5l (peroxisomal biogenesis factor 5-like)
- Cd36l1 (CD36 molecule like 1)
- Acvr1b (activin A receptor type 1B)
- Itgb1 (integrin subunit beta 1)
- Il1rl2 (interleukin 1 receptor-like 2)
- Ptpra (protein tyrosine phosphatase, receptor type, A)
- Tlr4 (toll-like receptor 4)
- Cd8b (CD8 subunit beta)
- Lrp1 (LDL receptor related protein 1)
- Pkd1l3 (polycystin 1 like 3, transient receptor potential channel interacting)
- Il19 (interleukin 19)
- Il23r (interleukin 23 receptor)
- Tm7sf2 (transmembrane 7 superfamily member 2)
- Itpr2 (inositol 1,4,5-trisphosphate receptor, type 2)
- Klrc1 (killer cell lectin like receptor C1)
- Itgb4 (integrin subunit beta 4)
- Slitrk5 (SLIT and NTRK-like family, member 5)
- LOC134486712 (platelet glycoprotein 4-like)
- Acvr2a (activin A receptor type 2A)
- Ifnar1 (interferon alpha and beta receptor subunit 1)
- Tradd (TNFRSF1A-associated via death domain)
- Impg2 (interphotoreceptor matrix proteoglycan 2)
- Il36a (interleukin 36, alpha)
- Klrc2 (killer cell lectin like receptor C2)
- Mcoln1 (mucolipin TRP cation channel 1)

Genes annotated directly: part of, IBA; IEA; ISO (7):
Abcg8, Amn, Gpr160, Gpr37, Gpr61, Ntrk1, Pla2r1

Genes annotated directly: part of, IBA; ISO (29):
- Cd200r1 (CD200 receptor 1)
- Csf1r (colony stimulating factor 1 receptor)
- Ddr1 (discoidin domain receptor tyrosine kinase 1)
- Erbb2 (erb-b2 receptor tyrosine kinase 2)
- Erbb3 (erb-b2 receptor tyrosine kinase 3)
- Erbb4 (erb-b2 receptor tyrosine kinase 4)
- Fgfr1 (Fibroblast growth factor receptor 1)
- Flt1 (Fms related receptor tyrosine kinase 1)
- Flt4 (Fms related receptor tyrosine kinase 4)
- Gpr37l1 (G protein-coupled receptor 37-like 1)
- Gpr62 (G protein-coupled receptor 62)
- Gprc5c (G protein-coupled receptor, class C, group 5, member C)
- Il11ra1 (interleukin 11 receptor subunit alpha 1)
- Il13ra2 (interleukin 13 receptor subunit alpha 2)
- Il6st (interleukin 6 cytokine family signal transducer)
- Kctd12 (potassium channel tetramerization domain containing 12)
- Kctd8 (potassium channel tetramerization domain containing 8)
- Lepr (leptin receptor)
- Lifr (LIF receptor subunit alpha)
- Musk (muscle associated receptor tyrosine kinase)
- Notch3 (notch receptor 3)
- Ntrk2 (neurotrophic receptor tyrosine kinase 2)
- Ntrk3 (neurotrophic receptor tyrosine kinase 3)
- Olr1 (oxidized low density lipoprotein receptor 1)
- Ramp1 (receptor activity modifying protein 1)
- Ramp3 (receptor activity modifying protein 3)
- Ret (ret proto-oncogene)
- Tlr2 (toll-like receptor 2)
- Tnfrsf1a (TNF receptor superfamily member 1A)

Further genes annotated to more specific terms (229):
Abhd12, Abhd6, AC109737.1, Ackr1, Acvr1, Acvr1c, Acvrl1, Ahr, Ahrr, Aip, Alcam, Apbb1ip, Arnt, Arnt2, B2m, Birc2, Bmal1, Bmal2, Bmp2, Cacng2, Cacng3, Cacng4, Cacng5, Cacng7, Cacng8,
Calcr, Calcrl, Cd14, Cd247, Cd3d, Cd3e, Cd3g, Cd40, Cd44, Cd6, Cd74, Cd79a, Cd79b, Ceacam1, Chrna1, Chrna10, Chrna2, Chrna3, Chrna4, Chrna5, Chrna6, Chrna7, Chrna9, Chrnb1, Chrnb2,
Chrnb3, Chrnb4, Chrnd, Chrne, Chrng, Chuk, Cmklr2, Cnih2, Cnih3, Cntfr, Cpt1c, Csf2, Csf2ra, Csf2rb, Cxcr1, Cxcr2, Diablo, Diablol1, Dlg3, Dlg4, Drd1, Drd2, Emilin1, Eps8, Gabbr1,
Gabbr2, Gabra1, Gabra2, Gabra3, Gabra4, Gabrb2, Gabrb3, Gabrd, Gabre, Gabrg2, Gabrg3, Gabrp, Gabrr1, Gabrr2, Gabrr3, Gh1, Gp1ba, Gp1bb, Gp5, Gp9, Gpr156, Gria1, Gria2, Gria3, Gria4,
Grid1, Grid2, Grik2, Grik3, Grik4, Grik5, Grin1, Grin2a, Grin2b, Grin2c, Grin2d, Grin3a, Grin3b, Grm1, Hfe, Hjv, Hsp90ab1, Hspd1, Htr1b, Htr2a, Htr2b, Htr2c, Htr3a, Htr3b, Htra2,
Ifnl1, Ifnlr1, Igkc, Ikbkb, Il10, Il10ra, Il12a, Il12b, Il13ra1, Il15, Il15ra, Il18, Il18bp, Il18r1, Il18rap, Il1b, Il1r1, Il1r2, Il2, Il20, Il22ra2, Il23a, Il2ra, Il2rb, Il2rg,
Il4, Il6, Ins2, Irs1, Itga1, Itga10, Itga11, Itga2, Itga2b, Itga4, Itga5, Itga6, Itga7, Itga8, Itga9, Itgad, Itgae, Itgal, Itgam, Itgav, Itgax, Itgb8, Itgbl1, Jak2, Lime1,
Lrrc15, Lrrtm4, Lta, Ltb, Ltbr, Lyn, Nrn1, Olfm1, Olfm2, Olfm3, Plp1, Plxna1, Plxna2, Plxna3, Plxna4, Plxnb1, Plxnb2, Plxnb3, Plxnd1, Pmp22, Porcn, Ptk2b, Ptpn6, Rarres2, Rnf31,
Sacm1l, Sdcbp, Sema4d, Shisa6, Shisa9, Skap1, Sorbs1, Sstr1, Sstr2, Stxbp5, Syk, Tas1r3, Tf, Tfr2, Tfrc, Tgfb1, Tgfb3, Tnfrsf14, Tnfsf14, Traf2, Traf3, Traf5, Traf6, Trat1, Tril,
Tspan32, Vwc2, Vwc2l, Zap70

Identifier: GO:0043235
Parent terms: is a protein-containing complex
Child terms with annotated genes: semaphorin receptor complex (10); tumor necrosis factor receptor superfamily complex (8); aryl hydrocarbon receptor complex (8); macrophage migration inhibitory factor receptor complex (2); lipopolysaccharide receptor complex (5); growth hormone receptor complex (2); serotonin receptor complex (2); G protein-coupled serotonin receptor complex (4); plasma membrane signaling receptor complex (217); decoy receptor complex (5); GABA receptor complex (20); taste receptor complex (2); interleukin-15 receptor complex (4); interleukin-10 receptor complex (3); ANPR-A receptor complex (1)
